Organism: Caenorhabditis elegans
Source: WormBase anatomy annotations

Genes expressed here (5):
- hcp-3 (Histone H3-like centromeric protein hcp-3): uncertain, WBPaper00005281
- egl-18 (Putative transcription factor egl-18): WBPaper00004833
- elt-6 (Transcription factor elt-6): WBPaper00040986; WBPaper00004833
- hlh-2 (Helix-loop-helix protein hlh-2): WBPaper00002826
- nhr-2 (Nuclear hormone receptor family member nhr-2): uncertain, WBPaper00002779

Genes expressed here: WBPaper00040986 (24):
C25D7.10 cdc-5L ceh-21 ceh-41 ceh-43 cnd-1 dhhc-10 die-1 dpl-1 dsl-1 egl-27 elt-1 hlh-16 lin-26 myrf-2 nfyb-1 nhr-49 pbrm-1 R144.3 ref-1 saeg-2 sma-9 sup-37 zip-8

Structure: ABalappaa
embryonic cell
Identifier: WBbt:0006380
Parent terms: is a embryonic cell
